Transcription factor: Myod1 (myogenic differentiation 1) (part 1 of 7)
Species: Mus musculus
Database: UniBind robust binding sites
Method: ChIP-seq peaks with a well-placed motif match, within 1000 bases of a transcription start site; from most of the collection's experiments

Genes with a site, most supported first (17721):
Slf2, Gm50339, Rapsn, Rhobtb1, Zacn-ps, Gm47523, Mafa, Plec, Dmpk, Slc9a9, Dusp3, Cfap97d1, Srebf2, Gm29992, Gm50097, Angptl2, Tmem120b, Bet1, Gm44207, Rtn2, Xntrpc, Rnf121, Xndc1, Lincmd1, Ado,
C030013C21Rik, ENSMUSG00000103287, Ttc9, Gm47748, Dnal1, ENSMUSG00000100022, Map3k7cl, Cdc42ep3, Nol4, Hspa12a, Gatm, Pbxip1, Akap9, Ablim2, Cdk2ap1, Rtkn, Gm16184, ENSMUSG00000110357, Mamstr, Mir5618, Slc44a2, Klhl40, Gm47108, Mir206, Arid5a,
Lrrfip1, Plxna2, Lama2, ENSMUSG00000090708, Gm48427, Gm33782, Cacng1, Mfsd11, Srsf2, Pgs1, Ston2, Rimbp3, Pigq, Ppp1r14b, Chrna1, ENSMUSG00000087056, Gm5105, Ttll7, ENSMUSG00000085027, Dnajb5, Hectd3, Nol9, Tas1r1, Gm43004, Arhgap24,
Gm38102, 2310022A10Rik, ENSMUSG00000108322, Chrdl2, Ank1, Tppp3, Csk, Gm47320, Des, Gm38251, Jsrp1, Gm29585, Esyt1, Rai1, Npepps, Gm11592, Btbd17, Gm48653, ENSMUSG00000097375, Gm37238, Ssbp2, Cpap, Deptor, Ccn4, Cbx5,
Mettl22, A930003A15Rik, ENSMUSG00000099233, Gm49598, Nhlrc4, Ccnd3, Gm18138, Lrrc30, Camk2a, Pla2r1, Ccdc141, Sema6c, Wdr47, Tpm2, Urod, 8030423F21Rik, Smim20, Drc10, Tpcn1, Gm42838, Pinlyp, Xrcc1, Gm37452, ENSMUSG00000109329, Trim72,
Mrgpre, Nob1, Mlycd, Neil1, Gm47092, ENSMUSG00000083210, Sulf1, Gm29358, Obsl1, Chrng, Gm28536, Rxrg, ENSMUSG00000100872, Mypn, Jmjd1c, Stac3, Naca, Smtn, Pmp22, Gm12305, Chrnb1, Mir3971, Nme1, Nme1-nme2, Psmd3,
ENSMUSG00000085955, Prkar1a, ENSMUSG00000113830, Cmbl, Sack1h, Pdia5, ENSMUSG00000013562, Mir6976, Rasgrp3, Pcx, Psat1, Acta2, Marchf5, Cpeb3, Dclre1c, Surf6, ENSMUSG00000090157, Spef1, Cdc25b, Napb, Id1, Pld1, Ssx2ip, Atosb, Zmym4,
1700013G24Rik, Nop14, Grk4, Mir7689, Sgcb, Gm43799, Gm43594, Castor2, Gm15627, Hspb1, Coxfa4, Hdac11, Lmod3, Tmcc1, ENSMUSG00000092625, Tigar, ENSMUSG00000109962, Mef2a, Gm44985, Gm45640, Acta1, Gm29773, Slc37a2, Gm48081, Celf6,
Eya1, Prkag3, Tuba4a, Inha, Chrnd, Hes6, Tmem9, Sec16b, Ube2d1, Txnrd1, Tph2, Cd63, Xbp1, Tmed4, Sptbn1, Rnf187, Coro6, Hid1, Gm36495, Rsad2, Tes3-ps, Gm8227, Homer1, Mss51, Hmbox1,
Ints9, Myo10, Tuba1b, Tmem191, Alg3, Eef1akmt4, Eef1ece2, Gm46560, 1700116B05Rik, Vgll3, Rcan1, 1600002D24Rik, Tulp4, ENSMUSG00000043488, Ankrd1, Dnajc1, Paxx, Neb, Ttn, Disp2, Kif16bos, Gzf1, Gss, ENSMUSG00000085010, Gm14221,
Pkig, Ppp3ca, Sh3glb1, Nexn, Kdm4c, ENSMUSG00000085482, Mob3c, ENSMUSG00000077323, Gm28872, Lrrc17, Gm19088, Insig1, Gm26608, ENSMUSG00000096726, Uso1, Antxr2, Gm42759, Orai1, ENSMUSG00000106555, Ift22, ENSMUSG00000106127, Ccdc126, Foxm1, Tnnt1, Dact3,
9330104G04Rik, Zfp568, Akap13, Aamdc, Lsm6, ENSMUSG00000110498, Cryab, Hspb2, Gm6257, Gm37663, 4930509E16Rik, Ndufaf3, ENSMUSG00000103103, ENSMUSG00000101102, Gm37368, Cacna1s, ENSMUSG00000096851, Mpc2, Dcaf6, Gm7626, Zbtb18, Gm37542, Rrp15, ENSMUSG00000097784, Gm16271,
Tmcc3, Cradd, Mdm2, Llph, Ap1b1, Stc2, Trim16, Nxn, Myo18a, Synrg, Krtap16-1, Dnajc7, Nkiras2, Ramp2, Smim5, ENSMUSG00000053613, Gm15996, Gm48890, Synpo2l, Fdft1, 1700108F19Rik, Azin1, Gm49077, Myc, St3gal1,
Ccdc134, Trabd, 1810021B22Rik, Tns2, Gm46544, Pigz, Gm49731, 4932412D23Rik, Smim11, Prkn, Pacrg, Mymx, Ptk7, Gm25406, Rps14, Mus81, Capn1, Gm50198, Tmem109, Zng1, Myof, Cacnb2, Mymk, Med27, A930018P22Rik,
Zfp106, Gm52974, Gm14092, Hspa4l, Siah2, 4930593A02Rik, Tmem131l, Trim2, Jtb, Gar1, Nr4a3, Hmgn2, ENSMUSG00000103366, Sema3d, 5031425E22Rik, Paxip1, Rgs12, Dmp1, Zfp605, ENSMUSG00000092402, Tspan33, Lncpint, Agbl3, Abcg2, Serbp1,
Ppp4r2, Mir7660, Zfand4, Rhno1, Ssc5d, Eml2, Gm2788, Prss23, Prss36, Gm38414, Elmod2, Gm45823, Gm45778, 6430548M08Rik, Tmem123, Gm24067, Gm23008, Gm25630, Pkm, Gm47350, Bnip2, F8, Fundc2, Arhgef9, Vcpip1,
Gm39590, Dst, Akap19, Gm28199, Ppfia4, Kif26b, Srp9, Disp1, Sertad4, Stxbp5, ENSMUSG00000112146, Tspyl4, Lrrc20, D830039M14Rik, Wif1, Gm8098, Sparc, Gm12303, Sgca, Spop, ENSMUSG00000087117, Gm31938, 5033421B08Rik, Tmem229b, Cdk20,
ENSMUSG00000113696, ENSMUSG00000089940, Map1b, Oxsm, Ngly1, Dusp13b, Cgrrf1, ENSMUSG00000061510, Fitm1, Gm15932, Zmym2, Pou4f1, Gm49033, Rimoc1, Gm2093, Cpq, Baalc, Has2os, ENSMUSG00000098308, ENSMUSG00000091412, Tonsl, Arhgap39, Mfng, Tfap4, Snai2,
A230028O05Rik, Itgb5, Jam2, Gm49809, Spdyaos, Svil, Ctif, ENSMUSG00000090451, ENSMUSG00000117966, Celf2, Gata3, Taf3, ENSMUSG00000103570, Arrdc1, Bdnf, Gm13986, Ccdc9b, Fbn1, Galk2, E2f1, Tbl1xr1, Hjv, Pde4dip, Prmt6, Tnc,
Elovl1, Clic4, Vps13d, ENSMUSG00000106269, Kmt2c, Tmem214, Sorcs2, C130083M11Rik, Lrrc8b, Gm43483, Lrch4, Stard13, C1galt1, Smyd1, Arl6ip5, Foxp1, Snrpa, Actmap, Ruvbl2, Pgpep1l, Dnhd1, Dennd2b, Eef2k, Il4ra, AI467606,
Scgb1c1, C330022C24Rik, Mir1968, Golga7, Gm45412, Gm16178, Gm17072, Prkaca, Adgrg3, Got2, Nol3, Piezo1, Gm47410, Stag1, Gm38049, Tgfbrap1, AI597479, Mob4, ENSMUSG00000099707, Styxl2, Gm15423, ENSMUSG00000102234, Gm15867, 4930503O07Rik, Krtap10-33,
Glt8d2, Mybpc1, Mir7688, Erbb3, Dnajc14, Pgam2, Sertad2, Nsg2, Git1, Unc45b, Tubd1, Rps6kb1, Krt10, Gm11940, Krtap1-3, Krtap4-25, Spata32, Grb2, Erln, Odc1, Gm22748, Rhoj, Ptpn21, Gm10432, Gm48871,
Smim13, Gm47460, Zfp367, Gm47513, Cep72, Arb2a, Gm41043, Mustn1, Samd4, ENSMUSG00000115100, Ipo4, ENSMUSG00000114618, Slc25a32, Dcaf13, Tnfrsf11b, Cyrib, ENSMUSG00000097085, Zbed4, 4930578M01Rik, Krt80, Mir1941, Calcoco1, Coro7, AU015336, Tnk2,
Lmln, Mir6540, Gm49226, Cbr3, Synj2, Zfp51, Gm49691, Prss33, Gm36201, ENSMUSG00000097282, Tgif1, Fam98a, Ttc7, 4833418N02Rik, ENSMUSG00000117414, Cystm1, Gm24514, Poli, Rtn3, Patl1, Tle4, Ankrd2, Got1, Lzts2, Dclre1a,
Nhlrc2, Yme1l1, Mastl, ENSMUSG00000075416, Plpp7, Tor2a, Rbm45, Lrrc4c, ENSMUSG00000087473, Ryr3, Duoxa1, Slc24a3, Tnnc2, Gm11476, Fabp5, Wwtr1, ENSMUSG00000102677, Gm35584, Arhgef2, Psmd4, St7l, Capza1, Rragd, ENSMUSG00000088367, Ptprd,
Mir491, Nfyc, Acot7, Kmt2e, Ost4, Tbc1d1, ENSMUSG00000085858, Hnrnpdl, Gm26692, ENSMUSG00000105421, Tmem119, Gm10390, Vps33a, Dnaaf5, Mir339, Gm15409, ENSMUSG00000108207, ENSMUSG00000086854, Exoc4, Repin1, Gm44965, Gadd45a, Rab7, ENSMUSG00000078042, Ercc1,
Hnrnpl, Capns1, Trpm4, 1810008I18Rik, Arhgap17, Ate1, Tnni2, Tacc1, Erlin2, Sorbs2, ENSMUSG00000109930, Clcn3, ENSMUSG00000045746, Armc6, Sugp2, Nfix, ENSMUSG00000110710, Exoc3l, Pla2g15, Gm26759, Tyk2, Epor, Gm47785, Acat1, Gm38111,
Irak1bp1, Zbtb38, Csrnp1, ENSMUSG00000111639, Xirp1, Vma21, Plxnb3, 2310015K22Rik, Rhbdd1, ENSMUSG00000065055, ENSMUSG00000101997, Ilkap, Gm28382, Steap3, Ascl5, Gm5532, Fbxo28, ENSMUSG00000112803, 9330159F19Rik, Vsir, Gm17455, Agpat3, Gadd45b, Gm16104, Mir1191b,
ENSMUSG00000112439, Osbpl8, ENSMUSG00000112430, Rab5b, Pisd-ps1, Rtn4, Myh3, Borcs6, ENSMUSG00000072809, Mrpl45, Krtap1-5, Rundc1, Gm27029, Ptges3l, ENSMUSG00000082487, Amz2, Sox9, Gaa, ENSMUSG00000086929, Pycr1, ENSMUSG00000042976, ENSMUSG00000092931, Prorp, Ppp2r3c, Gm527,
Fntb, Fut8, ENSMUSG00000113776, Syne3, Gm35413, Gm11352, Gm47065, ENSMUSG00000114828, Lman2, ENSMUSG00000086743, Gcnt4, Slc38a9, Gm18811, Chd8, Gm43766, Gm17941, Gm15941, Gpr20, Zc3h3, Gsdmd, ENSMUSG00000088128, Gm49540, Atf4, Tef, ENSMUSG00000008658,
Hapstr1, Gm16618, ENSMUSG00000116922, Dtx3l, Mir99ahg, Tiam1, Pde10a, Pkd1, Gm49999, Safb, Ypel5, Esco1, Egr1, Dmxl1, ENSMUSG00000118163, Tcf4, Dpp3, Vps51, Pygm, Fth1, Insl6, Chuk, Ablim1, Ralgds, Fpgs,
Morn5, Ndufa8, Klhl41, Rcn1, Bmf, Spg11, Mertk, H13, Edem2, Snai1, Gm11475, Ect2, 1700125G22Rik, Nceh1, Skil, Erich6, Fbxw7, S100a16, Vps45, Gphr, Gja5, Cdc14a, Ube2d3, 4930539J05Rik, Znhit6,
Musk, Acot11, 9630013D21Rik, Yrdc, 1110065P20Rik, Mtfr1l, Myom3, Klhl21, Gm9768, Trim54, Tnip2, ENSMUSG00000088949, Pcolce, Cops6, A430033K04Rik, ENSMUSG00000097559, Ing3, Chchd3, Scrn1, E230016M11Rik, 1600020E01Rik, Mcm2, Gm15737, Gapdh, Qpctl,
Snrpd2, Gm26810, Hrc, Atg16l2, ENSMUSG00000110301, ENSMUSG00000087530, Or12j3, Cox8b, Taldo1, Tspan32os, Osbpl5, Fadd, Fat1, ENSMUSG00000110409, ENSMUSG00000080058, Mast3, Abhd8, Mrpl34, Nwd1, Gm45746, Endod1, Dcps, Scaper, Gm7435, Cd276,
ENSMUSG00000103486, Ccpg1, Pierce2, Gm29600, Ubp1, Glb1, Tmppe, Xpnpep2, Dnase1l1, Eda2r, Acsl4, Gm18303, Gm37863, Boll, Mpp4, Platr12, Tns1, Rufy4, Rnf25, Stk36, Htr2b, Actr3, Gm28441, Btg2, Shisa4,
Pigm, ENSMUSG00000101746, Abracl, Ptprk, Gm47992, Chst11, Gm48144, Spryd4, Gm12189, Mief2, Mir5100, Mir22, Tlcd1, Mir7653, Cwc25, Krtap4-2, Krtap4-7, Becn1, ENSMUSG00000086283, Myl4, Prr29, Nat9, Slc38a12, Gm11770, Slc25a10,
Myadml2, Myadml2os, Adi1, Arl4a, Arl4aos, Gm33929, Gphn, Gm48226, Gm48015, Asb2, ENSMUSG00000097476, Tubb2b, Gm48623, B230219D22Rik, Mef2c, Tnpo1, Capn7, Gm48986, Kctd9, Rhobtb2, Rb1, Gm49210, Mb, Lgals1, Csdc2,
Chkb, ENSMUSG00000079242, Gm44502, AU021063, Carhsp1, Mir1224, ENSMUSG00000116847, Gm34567, Lnpep, Zfp948, Grep1, Gm50295, ENSMUSG00000117007, Slc29a1, Tfeb, Safb2, Gm37555, Gm49985, Epb41l4a, Ankhd1, Tmco6, ENSMUSG00000118056, Synpo, ENSMUSG00000093026, Mir378a,
Arhgef37, A330094K24Rik, Gm52988, Socs6, Aldh3b3, Sf1, Taf6l, Prpf19, Ms4a10, Slc25a28, BC037704, Cfap58, 4921504E06Rik, Miga2, Usp20, St6galnac4, Dab2ip, ENSMUSG00000085201, Qtman, Fign, Mfap1b, Wdr76, Mfap1a, Sema6d, Srxn1,
Plagl2, Rfxap, Rnf13, Rapgef2, ENSMUSG00000074513, Thbs3, Rprd2, H4c14, Gm38227, Lrig2, ENSMUSG00000105659, Agl, Ndst4, Gm43691, Mttp, Plekhf2, Ubap2, Gne, Gm49891, Rnf11, Wasf2, Mir7017, Zfp593os, Tmem240, 1500002C15Rik,
Gm16008, ENSMUSG00000086769, Cdk5, Tmub1, ENSMUSG00000105858, Gm43611, Rbpj, Gm17977, Cdkl2, Gm43333, Tmem175, Gak, Sart3, Iscu, Myo1h, ENSMUSG00000107256, Dynll1, ENSMUSG00000086368, ENSMUSG00000081282, Limk1, Snx8, Brat1, Gm42787, Tmem106b, Akr1b1,
A430078I02Rik, Anxa4, Emp1, Nectin2, Kmt2b, Mir3569, Gm5331, Klf13, Tm2d3, Dgat2, Ucp2, Gm47324, Arap1, ENSMUSG00000077902, Mical2, Krtap5-25, ENSMUSG00000084783, ENSMUSG00000093319, Agpat5, Mtnr1a, Pdlim3, Tpm4, Gm45714, Cklf, Vac14,
Gse1, Snai3, Itgb1, Cln6, Mir190a, Filip1, Ube3d, Gm28231, Gm29395, ENSMUSG00000092915, Mir191, Ptpn23, Tgfbr2, Gm14635, C1galt1c1, Pls3, Mid1, Gm28415, Trip12, Fbxo36, ENSMUSG00000100247, ENSMUSG00000101224, Dbi, Zranb3, R3hdm1,
Gm38140, Uchl5, Ro60, Gm29170, Fmo1, Gm37982, Atp1a2, Gm37650, Pcmt1, Cited2, LOC139637970, Gm47843, Stx7, Gm15271, Ostm1, Lims1, Ddit4, Midn, Mbd3, Gm15990, Tmbim4, Ctdsp2, Rpl41, Rnf185, 8430429K09Rik,
Tcn2, Gck, ENSMUSG00000085772, Gm12153, Tnip1, Mprip, Flii, Mapk7, Stx8, Cfap52, Ksr1, Mmd, Kpnb1, Krtap9-3, Pecam1, Milr1, Nup85, Asxl2, 1110002L01Rik, Ncoa1, Gm3086, Ifi27, Serpina6, Gng4, 1700011B04Rik,
Rbm24, Gm48052, Sema4d, Mir6369, Gm47585, Gm47602, Pbrm1, Gnl3, Sh3bp5, ENSMUSG00000115523, Zfhx2, Gm49293, Spry2, Matn2, Gm35019, Eny2, Nudcd1, Gm19303, Zfp251, Gm10863, Tmem184b, Dnal4, Gm17597, Bik, 5031439G07Rik,
Cdip1, Ntan1, ENSMUSG00000099314, Pkp2, Fgd4, P2rx6, Lrrc74b, 4632428C04Rik, Sec22a, Eaf2, Plcxd2, Cblb, Alcam, Mir6367, Runx1, Kremen2, ENSMUSG00000117577, Mettl26, Gm50316, Gm36199, Tbcc, Apobec2, ENSMUSG00000073374, Ltbp1, 0610012D04Rik,
Riok3, Fem1c, Megf10, Gm37774, A830019P07Rik, Exoc6, ENSMUSG00000100417, Ajm1, Gm25541, Gm13421, Zeb2, Zeb2os, Ypel4, Gm13905, Kat14, Pet117, Kiz, Mylk2, Tgif2, 5730471H19Rik, Pcif1, Cebpb, Tpd52l2, Zbtb10, Pde7a,
Trim55, Commd2, Sh3d19, Arnt, Golph3l, Gm42671, Ank2, Trp53inp1, ENSMUSG00000084595, Caap1, Gpx7, Osbpl9, Gm12890, Mycbp, Eya3, Fblim1, Agtrap, Slc35e2, Sema3a, Gnai1, Asb10, Dok7, Mrfap1, Cdc7, Gm42930,
Gm15846, P2rx4, Rhof, Bcl7a, ENSMUSG00000087336, Mrps17, Gm43150, Pdk4, Gm14532, Zfp282, Gsdme, ENSMUSG00000086946, Gm26628, Cct7, Pradc1, Gm43904, Lmcd1, Gm43912, Hrh1, Spsb2, Aebp2, Sbk2, Gm45114, Akt2, Zfp607b,
Fbl, ENSMUSG00000109015, ENSMUSG00000109039, Rsf1, Gm15635, ENSMUSG00000110195, Inppl1, ENSMUSG00000109808, Nupr1, Pagr1a, Pagr1b, Dhx32, Bet1l, Gm45785, Ric8a, Krtap5-1, Ckap2, Mtus1, Asb5, Otud4, Mt2, Gm45774, Dbndd1, Septin7, Cdon,
Gramd1b, Usp28, Fem1b, Nudt16, Rbm6, Mir425, Gm24259, Gm23377, Mospd1, Vbp1, Sh3bgrl, Gm15201, Arhgef4, Smim39, Trak2, Pnkd, Gm28721, Otos, Dusp28, Mterf4, Gm28535, Ppp1r12b, Lmod1, Tnnt2, Dennd1b,
Glrx2, Rgs2, Mir6347, Adamts4, G0s2, Zbtb2, Enpp3, Psap, ENSMUSG00000112864, Ptbp1, E130317F20Rik, Wdr18, 2310011J03Rik, ENSMUSG00000112428, Gm47591, Gm48126, Mir7211, ENSMUSG00000112316, Cdk2, Limk2, Gm25142, Znrf3, ENSMUSG00000087474, ENSMUSG00000092889, ENSMUSG00000092894,
Sqstm1, ENSMUSG00000085532, Hs3st3b1, Myh1, ENSMUSG00000085479, Nos2, Pdk2, Arhgap23, Krtap9-21, Stat5a, Ttyh2, Gm11734, Birc5, Tepsin, Ndufaf8, Ogfod3, Hexd, Etv1, Zbtb1, Dcaf5, Tpmt, Kdm1b, ENSMUSG00000095214, ENSMUSG00000113888, Rnf44,
Zfp759, Zfp457, Cast, Gm47851, Adk, 4933425B07Rik, Gm49319, Zfp219, Gm49086, Gm8971, Dleu2, Gm48433, Lmo7, ENSMUSG00000115652, ENSMUSG00000116498, Scrib, Syngr1, Gm49476, Cdpf1, Rabl2, Tuba1c, Ercc4, Gm49595, Ccdc50, Gm26569,
Iqcb1, Cd47, Arid1b, Msln, Arhgdig, BC004004, Foxp4, Ralbp1, Twsg1, ENSMUSG00000117315, Foxn2, Mapre2, Gm36989, Prob1, Lox, Adrb2, Gm9949, Tubb6, Cxxc1, Neat1, Tigd3, Fkbp2, ENSMUSG00000064032, Pdzd7, Kazald1,
ENSMUSG00000097636, Fam107b, Ttf1, Crat, Ptpa, Niban2, Gm13523, Gsn, ENSMUSG00000098566, Ola1, Hipk3, Gm14137, Duoxa2, Duox2, Morrbid, ENSMUSG00000085709, Pofut1, Pigt, ENSMUSG00000083436, Ube2v1, Taf4, 4921531C22Rik, Mynn, Gm37465, Gm42842,
Mir8120, ENSMUSG00000087902, Ubqln4, Lamtor2, Hax1, Gm19710, Magi3, ENSMUSG00000057359, Mir760, ENSMUSG00000105057, Frmpd1, Tnfsf15, ENSMUSG00000085835, Txndc12, Mir761, Cmpk1, Gm24045, Btbd19, Foxj3, Exo5, Bmp8a, Macf1, Fndc5, Sync, Srsf4,
Stx12, Gm13033, Man1c1, Pla2g2e, ENSMUSG00000094359, Nadk, Ccnl2, Gm42851, Scarb2, Ccng2, Sec31a, Cabp1, Naa25, Clip1, Gm43797, Zfp68, Gm42815, 8430423G03Rik, Hmgb1, Tmem168, Slc35b4, Cyren, ENSMUSG00000104254, ENSMUSG00000108236, Cyp26b1,
Cav3, Tamm41, Lrtm2, Fbxl14, Mir8113, Rad51ap1, Ferry3, Ckm, Mir1964, AI987944, Gm17102, AW146154, Gm20449, Tead2, Gm45564, Gm10974, Tmem126b, ENSMUSG00000097749, Pgm2l1, Gm34821, Art1, Otoa, Cox6a2, Tacc2, Fank1,
Ifitm3, Tmem80, Deaf1, Krtap5-4, Lig4, Abhd13, Thap1, ENSMUSG00000110351, Acsl1, Ocel1, Bst2, Large1, Kifc3, Phaf1, Trappc2l, Galns, ENSMUSG00000110864, 2010007H06Rik, Pou2af3, Calml4, Rora, Cgnl1, Gm21013, Snhg5, ENSMUSG00000056418,
Uba5, Acad11, Manf, ENSMUSG00000090207, Gm17396, Ano10, Diaph2, Armcx1, Morc4, Gm37409, Tram1, Gm37309, Tbc1d8, Gm28320, Igfbp2, Abcb6, Ano7, Ralb, Ptpn4, 3110009E18Rik, Tmcc2, A830008E24Rik, Ufc1, Usf1, A130010J15Rik,
Cr1l, Ginm1, Ppil4, Mir7663, Gm31378, Gm47473, Snx3, Hsf2, 4930467K11Rik, Mrln, Gm16240, Krtap10-20, Cdc34, ENSMUSG00000085779, ENSMUSG00000112110, Gm34921, ENSMUSG00000112716, Ascc2, Polm, H2az2, Ahsa2, 1700030C12Rik, Gm47279, Cdc42se2, Obscn,
Snap47, Jmjd4, Med9, Med9os, 2310065F04Rik, Myh10, Rpa1, Smyd4, Lyrm9, ENSMUSG00000070354, Evi2a, Krtap4-26, 4930417O22Rik, Limd2, Nherf1, St6galnac2, Fn3k, Ttc32, Gm31333, Fkbp3, Traf3, Inf2, Macc1, BC005537, Foxf2,
1700018A04Rik, Fars2, Lyrm4, Gm48570, A330076C08Rik, Ninj1, Nfil3, Isca1, ENSMUSG00000089875, Gm47469, Gm15907, Mast4, Trappc13, Trim23, Shld3, Nnt, ENSMUSG00000116207, Nid2, Kat6b, Prkcd, Wapl, ENSMUSG00000115007, Spata13, Sgcg, ENSMUSG00000097997,
ENSMUSG00000098626, Kif13b, Clu, Tmtc4, Laptm4b, Ywhaz, Oxr1, Angpt1, Dennd3, Dgat1, Commd5, Pdgfb, Mief1, Adsl, ENSMUSG00000116041, Gm49513, Snora2b, Zfp740, ENSMUSG00000005983, Ift38, ENSMUSG00000103481, Gspt1, Mir1945, Ephb3, Map3k13,
ENSMUSG00000116617, Rubcn, Slc49a4, Hspbap1, Gsk3b, Igsf11, Usf3, Phldb2, Senp7, Il10rb, Tfb1m, 1700102H20Rik, Wtap, Stub1, Zfp101, Ddr1, ENSMUSG00000092240, Hsp90ab1, Gtpbp2, Lrrc73, Myl12b, Qpct, Rmc1, ENSMUSG00000086287, Ammecr1l,
Mcc, A930012L18Rik, Slc12a2, Pcyox1l, Nedd4l, Gm50119, Atp9b, Catsper1, ENSMUSG00000098986, Ehd1, Gm14963, Fam111a, Sorbs1, Sfr1, Gm37975, Gm37565, Commd3, Abi1, Cacfd1, Ier5l, Gpr107, D330023K18Rik, Sh2d3c, Dennd1a, Itprid2,
Madd, Alkbh3os1, Slc12a6, ENSMUSG00000096764, Rpusd2, Capn3, Gm14978, Bcl2l11, Tmem87b, Il1bos, Kif16b, Fam110a, Gm14216, Ywhab, ENSMUSG00000085618, ENSMUSG00000088926, Zfp217, Gm2328, Gm30074, Gm37488, Gm34240, Ppm1l, Rusc1, Fdps, ENSMUSG00000105204,
Ints3, Txnip, Inka2, ENSMUSG00000104835, Gnat2, Gm12524, ENSMUSG00000105509, Lrrc39, Sec24d, Mettl14, ENSMUSG00000092701, Gm43573, Triqk, ENSMUSG00000086017, Bach2, Snx30, Akna, Czib, Nsun4, Gm17114, Mfsd2a, ENSMUSG00000086443, Ndufs5, Mtf1, Gm12958,
Sh3bgrl3, Pnrc2, Aldh4a1, Hycc1, Abhd1, Gm10463, Mir3097, Hgfac, Tbc1d14, N4bp2, ENSMUSG00000106978, Atp10d, Klhl8, Triap1, Gatc, Wsb2, 1700081H04Rik, Auts2, Tbl2, ENSMUSG00000095016, Cped1, Gm42895, Zfp862-ps, Osbpl3, Chn2,
Herc3, Tet3, Kbtbd12, Kdm5a, ENSMUSG00000030337, Ltbr, Cd9, ENSMUSG00000101162, Atf7ip, Gm44140, Gm44013, Zfp667, Map3k10, Nudt19, ENSMUSG00000097509, Igf1r, ENSMUSG00000108427, Abhd2, ENSMUSG00000108387, Polg, ENSMUSG00000108599, Zfand6, 2610206C17Rik, Capn5, Gm44953,
Syt17, Nsmce1, Sh2b1, Ypel3, ENSMUSG00000055323, Htra1, Glrx3, Rnh1, Myom2, Mrps31, Gm45453, ENSMUSG00000109603, Map1s, Pgls, Tmem38a, Smim7, Hmox1, Mri1, Gm15889, 1700016A09Rik, Gm38092, Gm31718, Herpud2, Gm29642, Gm48717,
Mir100hg, Mcam, ENSMUSG00000097617, Zc3h12c, Npat, Atm, Scamp2, Adam10, Nedd4, ENSMUSG00000088908, ENSMUSG00000094179, ENSMUSG00000094263, Ky, Ifrd2, Gm16343, Sema3b, Nbeal2, Gpd1l, Rbms3, ENSMUSG00000088211, Srpk3, Amer1, Pcdh19, Klf8, Gm15603,
Gm38173, Uggt1, ENSMUSG00000102650, Gm973, ENSMUSG00000093843, Gm28294, Gigyf2, Neu2, Arl4c, Macir, Gm53038, Myog, Csrp1, Gm37045, Mgst3, Atf6, Gm36992, Gm38104, Enah, Gm10516, Gm37055, Aig1, Gm9767, Tmem200a, Arhgap18,
Mtres1, Arid5b, A930033H14Rik, Ank3, Slc19a1, Krtap10-25, Rrp1, Sbno2, Slc39a3, Hcfc2, Nr2c1, Atp2b1, Dyrk2, Grip1, Gm48115, Avil, Coq10a, Suox, Ormdl2, Sarnp, Patz1, Dema1, Ubtd2, Rufy1, Gm2a,
Adora2b, ENSMUSG00000085762, Nlgn2, Tmem256, Prpf8, B230206L02Rik, Cdc6, Krtap1-4, Krtap4-9, Krt9, Wipi1, Fam20a, Abca5, Kcnj2, Vcf1, Wbp2, Arhgdia, ENSMUSG00000102881, Nbas, Rrm2, Pxdn, Hdac9, Lsmem1, Erh, Slc39a9,
Cyp46a1, Gm26912, Ncapg2, D430020J02Rik, A530084C06Rik, ENSMUSG00000098266, Wrnip1, Serpinb9, Slc22a23, Txndc5, Ogn, Zfp729a, ENSMUSG00000114923, Glrx, Polr3g, Mblac2, Arsb, Gm47210, Gm47849, Gm32307, Ankrd28, Ddhd1, Mir5131, Tox4, Rab2b,
Ppp1r3e, Pabpn1, Shisa2, Ccdc25, Bnip3l, Mir6950, Gm49199, 2310043O21Rik, ENSMUSG00000097232, Ntaq1, Ptk2, Gm49066, Ptp4a3, Lynx1, Smdt1, Prr5, Cacnb3, Lmbr1l, Hnrnpa1, Naa60, Gm20695, Srl, Glyr1, Ubn1, ENSMUSG00000087384,
Snn, Crkl, 1300002E11Rik, Kalrn, Atg3, Slc35a5, Gm15640, Col8a1, Epcip, Cryzl1, ENSMUSG00000097139, Gm24867, Gm5091, Cd2ap, Rcan2, Washc1, Plekhh2, C330024C12Rik, Sil1, Gm50149, 2210409D07Rik, Gm50220, Rin1, Drap1, AI837181,
Cfl1, Rasgrp2, Apba1, Sgms1, Entpd1, Gm16298, Trub1, Atrnl1, Nudt5, Cdc123, Pip4k2a, 4930426L09Rik, Gm53031, Tubb4b, Grin1, Uap1l1, Ubac1, Sptan1, Ciz1, ENSMUSG00000086939, Itga6, Wipf1, Fmn1, Scg5, G630016G05Rik,
ENSMUSG00000086328, ENSMUSG00000084028, Pdia3, Catsper2, Fgf7, Mir1953, Ctsa, Neurl2, ENSMUSG00000085914, Gm20431, Peds1, Pag1, Zmat3, Anxa5, 1810062G17Rik, Mir7009, Abhd18, Maml3, Exosc8, Alg5, Gm55835, S100a2, Cdc42se1, Mllt11, Mindy1,
Lix1l, Phgdh, Rbm15, Ampd2, Gm43097, Rtca, Gm43072, Eif4e, Mir1956, Adgrl2, 4930555A03Rik, Tmem64, C9orf72, ENSMUSG00000084828, Aco1, Glipr2, Slc25a51, Slc44a1, Ptpn3, ENSMUSG00000085223, Whrn, Gm49890, Elavl2, 0610043K17Rik, Mier1,
Scp2, Cdkn2c, Spata6, Mast2, Ipo13, Zcchc17, Snrnp40, Otud3, Lrrc47, Napepld, Fgfr3, Wfs1, Ppargc1a, Gm43769, Tmem165, Spp1, Gm42793, 2900026A02Rik, Gm42797, Gm43579, Hectd4, Nupr2, Gusb, Gpr146, Rnf6,
Cdk8, Usp12, ENSMUSG00000104845, Lnx2, Polr1d, Pds5b, Gm29591, Atp6v1f, Mturn, Gm28402, B230319C09Rik, Sec61a1, Gm44430, Gm44169, Tnfrsf1a, Fam234b, Pnma8b, ENSMUSG00000084974, Tbcb, Polr2i, Tmem147, Tmem147os, Gpi1, Ptov1, Gm15545,
Irf3, ENSMUSG00000003271, Kcnj11, Gas2, Gm30459, Zfp710, Alpk3, Tm6sf1, ENSMUSG00000109341, Pcf11, Mrpl48, Rab6a, P2ry2, Knop1, Iqck, Il21r, Bcl7c, Mir762, ENSMUSG00000110282, Mir210, Pnpla2, Tnnt3, Dhcr7, Upf3a, Nrg1,
Prag1, Palld, Msmo1, Mir7068, Gm45601, Dnajb1, Mylk3, Gpt2, Dhodh, Cmtr2, Cog4, Atmin, Mphosph6, ENSMUSG00000074065, Arv1, Ttc13, Pard3, Med17, Dpy19l1, Gm47772, Robo3, Hspa8, Gm48529, Ttc12, Dixdc1,
Sin3a, Man2c1, Man2c1os, ENSMUSG00000111033, Tpm1, Myo6, Ttk, Cep70, Gm38327, 5830454E08Rik, Gm17020, Slc9a7, Tmem185a, Atp7a, Bex1, Cdkl5, Nhs, Gm38223, Lactb2, 1110002O04Rik, Ankrd23, Sema4c, ENSMUSG00000087589, Mrpl30, Mitd1,
Mettl21a, Gm28982, Idh1, Rpe, ENSMUSG00000087538, Ramp1, Gm29101, Kif1a, Lemd1, Dstyk, ENSMUSG00000097113, Edem3, Gm15479, Rnasel, C230024C17Rik, Soat1, Coq8a, Psen2, Lefty1, Ptpn14, Syt14, A330023F24Rik, Gm16897, Ppp1r14c, Stx11,
ENSMUSG00000089048, ENSMUSG00000111950, ENSMUSG00000088600, Nkain2, Prdm1, Tbc1d32, Chst3, Krtap10-34, Trappc10, ENSMUSG00000104429, Nfic, Gm37908, Socs2, Gm48085, Nav3, Mon2, Usp15, ENSMUSG00000099088, Gm4129, Shmt2, Rdh5, Ugp2, Gm12043, Eml6, Drg2,
Akap10, 9130213A22Rik, Zbtb4, Zfp3, Sgsm2, Mks1, ENSMUSG00000108634, Cacna1g, Tac4, Nfe2l1, Krtap4-8, Krtap4-16, Krtap9-5, Psmc3ip, Mtnap1, Mif4gd, Galk1, H3f3b, Lratd1, Cmpk2, Hectd1, Gpr135, Gm47752, Kcnk13, Gm45777,
Otub2, Wdr37, Gm18262, Trim27, ENSMUSG00000081576, Abt1, Tmem170b, Atxn1, ENSMUSG00000114490, Ell2, ENSMUSG00000114125, ENSMUSG00000114554, Gm48730, Cert1, ENSMUSG00000114425, Mccc2, Nln, Sgtb, Map3k1, Ccno, Cspg4b, Gm10734, Pelo, Mrps16, Chchd1,
ENSMUSG00000097577, Ap3m1, ENSMUSG00000057606, Gm49124, Tm9sf1, Gm49747, Fgf9, Pdlim2, ENSMUSG00000115002, Klf5, Dzip1, Rnf139, Gm49356, Adcy8, Dnaaf11, Zfp707, ENSMUSG00000116120, ENSMUSG00000115332, Lrrc14, Recql4, Gm17271, Pvalb, Smim45, A4galt, Pacsin2,
Creld2, Alg12, Prickle1, Letmd1, ENSMUSG00000097827, Zfp263, Rogdi, Zc3h7a, Chrd, Gm49679, Ncbp2, Ncbp2as2, Naa50, Tfg, Sh3bgr, ENSMUSG00000023809, Zfp945, Eci1, Telo2, Itpr3os, Ip6k3, Enpp4, Satb1, Dpp9, Slc25a23,
Myl12a, Lpin2, Socs5, Crem, Wdr33, Apc, Etf1, Gm50354, Gm50353, Aldh3b2, Gm16312, 2010003K11Rik, B4gat1, Gm50388, Rela, Malat1, Gm37376, Ppp2r5b, Dnajc4, Macrod1, Gm50277, Gm3443, Gm16027, Gm23113, Poll,
Dpcd, Rbm20, Gpam, ENSMUSG00000118099, Gfra1, Cacul1, Nebl, Spag6, Otud1, Pnpla7, Rabl6, Adamtsl2, Phyhd1, Ass1, Slc25a25, Cdk9, Mir2861, Mir3960, Ggta1, Epc2, Lypd6, Ptprj, Ckap5, Dgkz, Gm13889,
ENSMUSG00000085417, Abtb2, Nusap1, Oip5, Snx5, Mgme1, Fkbp1a, ENSMUSG00000087433, Tbc1d20, Dlgap4, Gm37790, Zmynd8, Mfsd8, Gm2011, Pcdh18, Dennd4b, Slc27a3, Anxa9, H2ac20, ENSMUSG00000106431, H2bc21, Trim33, Dram2, Cept1, Csf1,
Amigo1, Bcar3, Usp53, ENSMUSG00000106130, ENSMUSG00000080663, Pigo, Ecpas, Dnajc25, Rgs3, Ipp, Fhl3, Snora44, ENSMUSG00000064949, Snora16a, ENSMUSG00000080615, ENSMUSG00000105911, Wdtc1, Grhl3, Tcea3, Pink1, ENSMUSG00000098364, Dffb, Cep104, Atad3a, Plekhn1,
Krit1, Ankib1, Prkag2, Galntl5, Mpv17, Nrbp1, Gm9970, Pisd, ENSMUSG00000118495, Apbb2, Atp8a1, Gm5108, Ppat, Paics, Parm1, Bmp2k, Gm9484, ENSMUSG00000045238, Gm42934, Wdfy3, ENSMUSG00000106492, Lrrc8c, Gltp, Mlec, Pxn,
ENSMUSG00000086849, Bicdl1, ENSMUSG00000080412, Galnt17, Pdgfa, Slc7a1, Thsd7a, Tspan12, Gm30270, Pdia4, Zfp398, Mindy4, Fam13a, Nup210, Creld1, Raf1, ENSMUSG00000107994, Marchf8, Gm44957, Gpr19, Cdc42ep5, Gm15873, ENSMUSG00000109724, Bbc3, Zfp111,
Megf8, Numbl, Sertad3, ENSMUSG00000109632, Myod1, Mtmr10, Gm45212, Asb7, Lins1, Pde8a, Whamm, Gm44751, Tmem135, Gm44995, Picalm, 2310010J17Rik, ENSMUSG00000108985, Art5, Eif4g2, Gm15500, Zfp553, Stx4a, Zfp668, Zfp646, Kat8,
Pycard, Gm45205, Nsmce4a, Uros, Bccip, ENSMUSG00000090455, Krtap5-20, Ins2, Rps23rg1, Wwc2, Sap30, Gm22018, Lzts1, Gatad2a, Crtc1, Best2, Ciapin1, Coq9, Mmp15, Ripor1, Pard6a, Acd, Mon1b, Wwox, Spg7,
Gm16237, Kank2, Pknox2, Gm48565, Mir125b-1, Gm28119, Hyou1, ENSMUSG00000111088, Gm47204, Tmem25, Gm48702, Scamp5, Arid3b, Gm49759, ENSMUSG00000095956, ENSMUSG00000052143, Parp16, Tln2, Ibtk, ENSMUSG00000103715, Syncrip, Adamts7, ENSMUSG00000099491, Zmynd10, Dag1
